protein maturation
Danio rerio, ZFIN single-gene phenotypes, by affected structure or process

Any process leading to the attainment of the full functional capacity of a protein.

Identifier: GO:0051604
Parent terms: is a protein metabolic process; part of gene expression
Child terms with annotated genes: peptidyl-hypusine biosynthetic process (1); protein processing (27); protein activation cascade (4)
Aspect: biological process

Genes whose perturbation gives this phenotype (1):
- pmm2 (phosphomannomutase 2): (decreased process quality) pmm2<sa10150/sa10150> ZDB-PUB-211117-6

Further genes annotated to more specific terms (32):
unm_t30902, unm_t31089, unm_t30582, unm_t31115, prkcaa, unm_t30650, unm_t31475, unm_t30389, unm_t30649, prkcbb, unm_t31188, dhps, unm_t30566, unm_t31016, unm_t30487, unm_t31425, unm_t31427, unm_t31187, hpn, unm_t31417, f7, unm_t31053, unm_t30648, unm_t30844, unm_t31091,
unm_t30640, unm_t30581, unm_t30583, unm_t31416, unm_t31426, unm_t30392, unm_t31376
